glycine C-acetyltransferase activity
Homo sapiens, Gene Ontology annotations

Catalysis of the reaction: acetyl-CoA + glycine = L-2-amino-3-oxobutanoate + CoA.

Identifier: GO:0008890
Parent terms: is a C-acetyltransferase activity; is a amino acid acyltransferase activity
Aspect: molecular function
Evidence codes: IEA electronic annotation; ISS sequence or structural similarity; NAS non-traceable author statement

Genes annotated directly (1):
- GCAT (glycine C-acetyltransferase): enables, NAS PMID:10712613; IEA; ISS
